Organism: Mus musculus
Source: miEAA, GO Annotations indirect mature

microRNAs (1):
mmu-miR-27a-3p

microRNA set: spermidine biosynthetic process (GO:0008295)
